Pathway: Citalopram Action Pathway
Species: Homo sapiens
Database: PathWhiz, Enrichment Map gene sets
Identifier: PW000426

Genes (36):
ADRA1A AOX1 ATP1A1 ATP1A2 ATP1A3 ATP1A4 ATP1B1 ATP1B2 ATP1B3 ATP1B4 CACNA1A CACNA2D2 CACNB1 CHRNA4 CHRNB2 CYP2C19 CYP2D6 CYP3A7 DRD1 FXYD2 GRIN1 GRIN2A GRIN3A HTR1A KCND2
KCNIP2 MAOA MAOB OPRM1 PCSK2 POMC SCN10A SCN1B SLC6A2 SLC6A3 SLC6A4
